Organism: Homo sapiens
Source: Harmonizome dataset Heiser et al., PNAS, 2011 Cell Line Gene Expression Profiles (part 1 of 2)
Set type: cell line
Association: gene-cell line associations by differential expression of gene across cell lines
Measurement: gene expression by microarray

High expression (2446):
AADAC, WNT7A, MAB21L1, HVCN1, CCDC8, AJAP1, NTSR1, MMP1, NAT10, MMP10, NLRP7, DSCR4, HEPHL1, ALOX12, NDN, SOHLH2, DPRX, PGAM5, HCLS1, LIN28B, RRP12, PUS1, TFAP4, OR10J3, MED19,
ZNF584, IGHV1-69, CLDN11, SOX15, CYP11B2, BRMS1, CARD11, TFEC, GPR153, IGLV3-10, PTGS2, PPP2R1B, KLHL21, SLC27A5, TNFRSF8, CAPRIN1, OR2D2, PNPLA5, CHTF18, TMEM11, SLC24A2, TMPRSS11E, CTRL, IL23A, SDF2L1,
CLP1, HMGA2, TBL3, SF3A2, CYB5D1, MAP2K3, UBE2M, YARS2, PXN, RFC5, RAG1, MICAL2, HOXA11, LRP4, PAX3, ZNF215, MAGEA5P, IL12RB1, RAB35, OSM, ZNF473, ZNF544, LRRC38, BTBD10, HOXD11,
GAP43, NIPA2, CXCR6, SLC25A22, DGKG, RPUSD2, RNF149, PPP1CC, NTHL1, TELO2, ZNF324, SEZ6, A1BG, PTHLH, ZDHHC5, HS3ST1, ZNF329, REXO1, RBM19, FBXO3, HASPIN, DHX57, RPS5, PRSS3, ARCN1,
KCMF1, U2AF2, OR2D3, TCF15, ASNSD1, PRSS2, TRIM44, ZNHIT2, GRIN2D, KLC2, TRIM28, MRPL28, CAPRIN2, FUS, MMP12, DHX37, PPRC1, DNAH8, MIXL1, TAF2, FATE1, COMMD9, COX10, AURKB, MYBBP1A,
POLR3B, ENTPD7, NOC4L, AXIN1, LRRC57, SACK1C, PSMA1, OR1D2, MED21, XAGE1B, TUBGCP3, POMP, CHID1, HHEX, FBXW9, ZNF556, RNF186, KCNS1, DOHH, KIAA0753, OR2F2, OR52B4, RPS6KA4, NLRP5, F9,
CLDN5, RBMY2BP, LTA, EIF2B1, ZCCHC8, ARHGAP25, TERT, HOXD10, ATP1B2, ZSCAN22, HERC2, FOXF2, NAGS, ZNF8, RALY, FTHL17, MYH2, SLC68A1, MAP2K7, GPX3, CWF19L1, LMO2, LLGL1, PDHX, TTC27,
NOC2L, EFHB, ZFP57, GAL3ST1, NIPA1, XAB2, CRYBB2, OR13C3, KLF14, ZFAND2A, GTF2F1, ZBTB45, CDX2, OSCAR, SMARCD1, COX4I2, E2F8, HS3ST3B1, THUMPD2, MYH4, OR5AU1, KRTAP13-3, ZNF497, SLC25A41, OR8G2P,
SSRP1, HERC2P2, IGHA2, RBM14, MRM2, SKI, HAS3, FGF11, HOXA7, RPUSD1, ZNF274, CD247, CCNA1, KBTBD8, NPFFR2, HAS2, SERPINB2, DDX53, MSR1, FBXL21P, SLC10A6, SLC10A4, ANXA10, AIM2, GIPC2,
SPP1, IL12RB2, GBGT1, TRPC6, PLTP, EED, LCK, FOXQ1, GJB6, HUS1B, CYP2S1, EIF3B, ISL1, NCLN, OR9Q2, ELMO1, NXT1, DRD5, MZF1, MAGEA9, BCL2L12, TAS2R38, PDCD11, PRDM7, PPM1G,
CD59, DERL2, DDX54, INPP5A, CLCN2, SMYD5, TAC4, HSPA12A, KLF16, CDK5RAP1, SAMD5, CLRN1, KRT3, RAN, ZNF408, FOXG1, TMEM174, SOX7, DSPP, MAP2K4, MAPKBP1, MRPS35, DUSP9, ZNF606, TKTL1,
UBIAD1, PTS, RP1L1, PXMP2, PRKRA, NECTIN1, CNTNAP4, EIF2B4, TSR1, TUBGCP4, CGB1, MAS1, CCL18, KRT77, SMC3, ESRRB, SFXN4, SMNDC1, GRWD1, PLEK, CLEC4G, LIG4, FCRL6, UBE3A, PREB,
POP4, APIP, GRIN3A, PLEKHN1, VAX1, FGF10, CYP11B1, MPL, HSD17B3, ELOA, SH2D5, LMNB2, B3GNT4, ZNF232, SLCO1B3, HKDC1, SLCO4A1, HLA-DPB1, RXFP3, PDZD8, PRRG3, PADI6, POLR2A, GAL, GRK5,
DNAJB11, DNAH2, PPIL1, CAD, PPP1R14A, SH3PXD2A, PHETA1, ZNF511, CRYBA4, ALKBH2, FAM74A4, ADGRE1, KHSRP, SLC38A4, GZMA, P2RX5, SACK1G, CALR, POLR1G, FST, SLITRK3, CCNF, AIFM2, CARD10, MRPL43,
CPOX, KCNS2, DHX33, DUOXA1, EMILIN3, CENATAC, GFER, DHX34, ZNF446, CLXN, INTS11, OXT, LIN7C, HOXD13, DFFB, OR51M1, PPP5C, TNFRSF1B, ZNF675, ZC3H15, SLK, CPA2, NLRP3, ZNF787, PRMT1,
CAT, MAD1L1, FARSA, REM1, POLE, PSMD9, KRTAP20-2, IL38, KIF13A, SH3BP1, PLA2G4A, CLPP, HTR5A, EIF3G, POMC, WRNIP1, OR10AD1, TRHDE, HOXB1, HOXA1, WNT10B, USP47, RYR1, ICAM4, PTGIR,
OR51E1, NET1, PIK3AP1, CD93, TMEM171, SALL4, ICAM2, TAGLN3, KIF7, BMAL2, PTBP1, EIF3J, NOC3L, OR1G1, PORCN, TCTN2, EFHD2, LY6G6E, OR4C16, HOXA13, HOXB8, TGFA, FSCN1, NDRG4, GALNT14,
PRF1, SAAL1, GJA3, CHMP2A, HOXD9, XDH, LRRC55, FOSL1, ZNF26, PEX5L, C6, ABHD13, OR2T12, CCR4, HYOU1, TRPV3, ATP2A2, AMOTL1, SLC13A4, CCDC34, MMP13, TNFRSF13C, GH2, UTP20, GTPBP4,
TMEM126A, SOCS1, HSPA5, MLKL, SYNPR, SIGLEC5, KRTAP23-1, NRBP1, TMEM35A, GTF2H1, OR5L1, TM4SF19, CSN1S1, ADRM1, RETN, RNF6, GALR2, SEMA3A, HIPK3, RBP7, NPBWR2, NRG1, MYLK2, MX2, UFM1,
EFNB1, ZNF10, PYDC1, ZNF513, HSP90B1, CYP4F11, DLL1, FXYD4, NOL9, TIMM10, DPPA2, UPK1B, GREM1, MAGEC2, MAGEA10, DSCR8, SERPINB9, GJB4, DHRS9, PLEKHA3, SLC6A18, CASP5, KRTAP9-8, NEFH, PITRM1,
DCLRE1A, NID2, NR0B2, BCAT1, SLC38A5, DUSP5, SGCZ, DUOXA2, MRPS31, SPACA3, THOC6, MRPL4, CHRNB1, DYSF, G0S2, ZFPM2, NMB, EXOSC1, BRI3BP, AQP6, ZNF205, POP5, CRELD2, G6PC2, CCL19,
KCNE3, LHX9, AGPS, CSH1, OR2M1P, PRMT3, RIOK1, DLL4, ZNF335, PNKP, IL15RA, SLC5A10, SENP3, SUPT7L, DENND1C, OR2M5, GSX2, QTRT2, ADRA1D, PRSS1, LHX1, MYH13, TRAF6, CDK8, HPS6,
KCNJ2, GBX2, UCHL1, PSMD11, WNT9B, CHUK, PADI1, CETP, HOXD4, ASB14, TRIM72, OR2T11, PLA2G4D, OR2L13, NAP1L2, PANK4, CDC42EP2, TPSG1, WNT10A, IFNA8, STAMBPL1, GPR84, ZNF132, PTPRR, GJC1,
DDX47, SCN10A, KEAP1, RPP30, NLRP2, MAGEA4, RBM45, TP63, DHX35, SIGLEC7, ADIG, RELT, NFE2, CDKN2D, ITPRID2, NTSR2, TAF5, ABCA10, HS3ST3A1, LSR, FEZ1, ADAM8, BMS1, MMP21, PPTC7,
MYH3, RTP1, COX7B2, ALDH3A1, TNK1, GNA13, CAMKK1, OTOA, OR2T8, R3HDML, ELAC2, PLSCR3, FUT7, GRK7, KPTN, ZNF530, IFT70A, HOXD3, HSPH1, CCN6, AEBP2, SKP2, NAP1L6P, GGCX, KIN,
LRRC45, SLC15A4, OR10G4, SH2D6, KRTAP10-6, KBTBD11, NSUN2, ZNF622, SFPQ, LHB, KRT13, RPP40, CCDC85B, PLAGL2, C1QC, CCDC33, SERPIND1, CORO1C, NPFFR1, LAMB4, TSLIG3A, BCCIP, SRXN1, DDX10, AASDHPPT,
SLC13A5, SPAST, MKRN3, CCK, SPTBN5, CRYBB1, OLR1, UGT1A1, PWP1, CCDC91, PRKCZ, IGLV3-9, FKBP11, ORAI1, LPXN, CSRP2, SPI1, HCRT, NPAS1, ALKBH5, SLC36A2, FCN3, ADARB2, IMMP1L, TOP1MT,
ECSIT, HSD3B1, DPAGT1, ITLN2, KCNG4, ABCC9, CHORDC1, PSMG3, KIF25, ZNF317, PPIF, SLC25A19, NFKBIB, PDLIM1, PAK1IP1, TYRO3, IGLV2-18, PTPN7, CPB2, NPHP4, OSTN, GPX2, PPFIBP1, MCM10, TPP2,
IGLV3-22, AHCY, COL8A2, PRAMEF14, SSH1, WDR90, CST9L, MSX1, MRPL17, TIMM44, CTNNBL1, AFM, WDR72, OPN5, CYP27B1, ABTB3, PSKH2, CD4, FNDC8, KCNJ15, SLC22A3, CYGB, CDH10, SNAPC4, MPZ,
CIBAR2, GTF3C2, NEUROD4, EIF2AK4, TINAG, KRTAP19-6, ARMC5, JPH3, OR51I2, NFRKB, MKI67, CDH18, NGB, LIM2, OR6V1, LTK, GDF11, COPB1, TOX2, CARM1, SH2B3, PA2G4, MED31, IPO8, SCML4,
WFDC10A, TP73, GADD45GIP1, ITIH3, TRGV5, NID1, NLRP11, CHST4, SOAT2, ASB2, GPR148, RGS14, CCNE1, NAP1L5, DNTT, LRRC8C, DDIT4L, GRAMD1B, CNTNAP3B, FOXI2, SERPINB8, PUSL1, GJB2, SART3, TULP1,
CALB1, XCR1, ZGPAT, SEC14L3, KCNMB2, LCN9, REG3A, PLEK2, SLC22A1, SPANXD, RAVER1, ARID3B, ZNF202, P2RX1, ZNF134, RASGRF2, KCNJ10, AQP10, KHK, KCTD8, FLT3LG, H2AX, PLEKHF1, CREG2, NLRP6,
ADGRD1, VPREB1, LAX1, OPRM1, ANKS4B, GJB3, AMN, STATH, DENND2B, ARL6IP4, PNO1, P2RY1, LCP1, PITX2, ITIH5, CPNE5, RRAS2, EP400, SPTY2D1, NOX3, HOXD1, PLA2G4B, NRIP2, DUSP26, ZNF551,
SLC6A7, NNAT, DLAT, ZAR1, LDHAL6A, EMILIN1, KLK4, ILK, COX15, PKD1L1, OR51Q1, FRMD4A, DBNDD2, GIT2, BAIAP2L2, TSLIG3B, C1QTNF5, GNA12, TTC22, MYL2, BCL6B, CDH24, CD44, UBE2I, PPP2R1A,
GHRH, NPPB, B9D1, KLK14, UPK2, RELN, NMUR2, UFD1, TNFSF18, ZNF416, OR52I1, ARHGEF15, TMEM71, CLDN20, AEBP1, CYFIP1, SLC22A14, TEX28P1, IL13RA2, GBF1, PSTPIP1, IL17A, SIGLEC8, CXCL16, IPO4,
RYR2, FBXL12, HTR7, ALKBH8, TNFSF9, ZNRD2, PKP2, ADGRE3, PSMD2, TLX3, MINK1, TTYH2, FZD8, TEX12, RPL18, ACP5, NTS, EIF5, FYRD1, CCDC9, SLC2A2, GJB5, CATSPER1, ATP6V1G3, ZNF165,
PLA2G10, WDR82P1, RPAP1, KRTAP5-6, NR1I2, E2F4, EXOC3L2, PIAS4, CRELD1, BAIAP2, DDX27, NCR1, EDNRB, ACVR1C, DLGAP2, EPN1, SOX18, WNT2B, CRYAA, SMYD4, SERPINA9, SLC19A1, IL17B, POLR1D, P2RY14,
YPEL4, P2RY11, AGBL5, LYPD4, HNF1B, APOE, SEMA4B, FUT4, TFAM, RGR, RNF26, DNMT3B, STRN, DCX, IHH, SAMD3, LILRB2, EHD4, MAGEA11, FCAMR, XPO6, OR52J3, CTLA4, HAND1, KCNH3,
SLC16A9, MYBPC2, H2BC18, GUCA2A, RELA, BIRC5, SLC7A1, LEP, RGS8, CDKL2, DRG2, TCF21, RUNX3, BAX, MAB21L2, TFAP2E, HMOX2, NCAN, TPRXL, BMP6, RTP3, PRPF4, IFT52, CCDC81, CDKL1,
HBEGF, KCNK4, RFC3, ZNF598, SCAF1, CYSLTR2, MYH6, H3-4, FCN2, WDR87, NARS2, AIF1, TRPM2, PCYT1B, LHX3, TRIB1, GIMAP8, KCNJ12, NRN1, SEMA3D, NCR2, LYRM4, SLC4A1, TBC1D7, GALNTL5,
ZNF549, ESR2, PRDM11, KIF3B, H1-1, HBB, CXCL6, KIF9, FTSJ3, CLEC2B, CSMD1, POLR1F, FABP2, SERGEF, SH2D3A, IL12B, LIPA, PHF23, BRAP, IHO1, TAP2, GAS6, IL17C, SCGB3A1, PANX1,
CDC123, EIF4A1, HMGA1, CRYBA2, SIX3, E2F7, PPP3R2, SH2D4B, CSN3, THBD, CCL25, SLC35F2, POLR1H, CASP4, KCNJ8, AQP2, OR5T2, CNTNAP3, ING1, SMIM43, PPP1R15A, OR13F1, DPF2, NOSIP, MLLT11,
ABCB1, PTH, CCDC88B, CARD6, TCHH, LRRC3B, PLCB2, TNFAIP3, OR6C4, PRKD2, HBA1, LAMB3, RAB36, FGF18, APOL1, MASP1, ZSCAN10, DCUN1D5, DPEP2, RASGEF1A, MOV10L1, IZUMO1, PRAM1, JUNB, CD2,
STEAP1, HOXA10, RPAIN, IL1R2, SLC6A5, SEC16B, RANGAP1, CEP55, BLOC1S2, TYROBP, LY6G5C, PKLR, SHD, CCR7, TMEM132C, CPZ, KRT36, TRIM54, PBX4, PTGDS, AKAP8, ASGR2, SLC39A5, FEZ2, KLB,
CYRIB, TALDO1, NSMCE3, KLK2, PUF60, ADGRG5, H1-8, LST1, LAYN, SCARF2, LRRC47, INTS4, CHRM3, FBL, SLC6A1, CHAC2, VIT, ALOX12P2, ITGAE, CPLX2, STT3A, NUFIP1, MSLN, THY1, FYB1,
SAGE1, FGFR1OP2, ESM1, UBTD1, MMP25, CCNB3, NRXN2, NLRP13, UNC45B, OR2L8, MFNG, KRT72, PHF5A, ALDH18A1, CCDC86, CHIT1, PKD2L1, KRT12, NRG4, OR8G1, TAF3, SLC22A9, VWCE, RUFY4, NLRP1,
LOH12CR2, RAB38, MEMO1, SLN, DOT1L, RUVBL2, TTLL12, CBR1, MRGPRD, JSRP1, ALX1, ACTC1, ZNRF4, CSAG1, STK32C, CST5, SPANXA1, PRND, NMT1, UBE4A, PAQR9, ASB10, BTN1A1, GRM1, CLPB,
IGFBP6, PACSIN3, EIF5A2, FOXJ1, BEST2, GLRX3, CENPA, TKTL2, RAC2, ASGR1, BOP1, SSU72, DDO, FXR2, ELOF1, F10, IL1B, MYO18B, OR10X1, OR10H1, ABCC13, RHOT2, COL20A1, ARRB2, SLC10A2,
TMEM86B, GLT8D2, CD48, PROC, MYH8, GJA4, SPANXC, TBX1, GPR22, COL27A1, PCSK9, CPA4, NLRP8, WDR43, PLAC9, LILRA1, RBM17, CD74, NPHS1, TNMD, ADGRA1, MRPL12, KIF18A, SCGB1A1, FCRL4,
DRAP1, PPP2R2D, SCN4A, ROBO3, BCAN, DRC7, KCNA4, ANXA7, FABP6, GPR26, BIRC8, CA10, ARL9, PEMT, NUP62CL, PANX2, FGL1, MAGEA6, LDB3, SULT2A1, NOLC1, TREML4, MICALL2, RDH12, GPATCH3,
KLK11, APOA1, CYP2C19, CDT1, RCN3, PRDM8, OR1L8, KCNH5, NAPSA, CD300LG, UPF3A, ERCC1, COX6B2, WNT3A, FXYD5, RPL3L, ADAMTS1, CDH6, PELI3, ITGA6, DMRTA2, SYTL3, SELP, NOL12, BCAT2,
QTRT1, RRAD, UBE2S, MMP3, POLD1, NPM3, NKX6-3, PLAU, ISLR2, TOMM34, ALG5, AATF, JMJD6, WDR75, EDNRA, FHL1, CLEC5A, NOS1, XAGE3, KRT14, PWP2, LBX2, MIS12, MFAP2, OR51B5,
CORT, CLEC4M, SELPLG, CAPN12, MRPL53, CACNA1B, SGCA, CLDN14, RTL4, RIMBP2, GPR12, MFAP1, MAD2L2, IGSF6, SLC16A12, C1QBP, GFI1B, CEBPZ, YJU2, IGLV10-54, CDAN1, CGB7, CPNE6, BMP2KL, CYP7B1,
SLC37A2, MAPK15, H2BC15, MAGEA2, ASCL3, SLC6A3, PEX14, TNP1, KRTAP10-9, FOXB1, AMHR2, TRPM6, TIE1, TRBV3-1, RXRG, SCN11A, RGS4, SACK1A, TRMT1, STAP1, COCH, COPS3, GRM5, KRTAP10-12, OGFOD2,
CSAG2, SERPINB7, ATP13A3, TOX, SOX17, CYP46A1, SMARCA4, DUSP2, CRTAC1, ELAVL1, MAPK12, FOXC2, DAZAP1, WNT1, MYO10, KLHL17, TBX22, FABP3, TIMM13, TMC3, SNX8, TBX5, IMPG1, TNNI1, ILKAP,
RANGRF, CD69, TREML2, H2BC14, ADAM30, P2RY12, DACT2, OR2G3, SLC6A19, TMEM9B, FZR1, CYP2B6, FOXE1, RHBDL1, TCHP, OR51B6, SLC14A1, TIAL1, NOX1, AKT1S1, SNU13, SLAMF1, CSF2, FCRL5, TRMU,
MDFI, LAD1, SOX1, MYOCD, PAK1, MATK, NCAPD3, M6PR, SRM, CDH8, ZNF143, PAX4, ZNF414, PPP4R1, KLF5, ENTPD3, DFFA, LOXHD1, SLC17A2, APBA2, CXCL13, RBM4, VEGFC, MEOX2, PODN,
RAB3IL1, SALL3, ADAD2, IDI2, MGAT4C, PCYT1A, SLC25A11, GCM2, CDYL, CDC16, NCKAP1, CDRT4, KLC3, CIDEA, ALG10, RAB11FIP5, CRB2, SLC16A8, DKK1, MYH11, HTR2C, TMIGD1, ABT1, CDK5R2, IGLV8-61,
TUBGCP2, IRS2, TBXT, TDRD10, ARGFX, RGS2, ZNF45, GRM3, SLC5A5, FUT1, KCNV1, FAM27C, CD300A, ZNF365, CES1, BAG2, TMEM74, PFN1, RBM11, AKR1C4, GALNT8, AFAP1L2, PDHA2, ESX1, NLRC3,
MEP1A, IL33R, PTPRZ1, GALNT5, CLDN10, ANKRD53, CGB2, PRSS33, SLC7A14, DSCAM, SOAT1, EI24, FOXH1, CD37, HTR3C, PRTN3, ZIK1, ZSCAN29, REM2, HELLS, PFAS, UBE2U, HAAO, TM6SF1, IL17F,
MSC, SEH1L, SDHD, USPL1, PLA2G1B, AOC3, IMP4, BCL11B, POFUT1, TREM2, ZNF562, TECTB, OR56A3, AQR, CDX1, PCDH7, GPR39, OR1L1, KLK3, NALCN, EBF3, GRM6, USP36, BRCA2, ABCA9,
MEF2B, TMEM185B, ATE1, FASLG, CCDC116, GDAP1L1, TM4SF20, HPS5, MYO15A, PES1, ASAH2, ZNF583, OR8B8, GNA15, EREG, MAN2B1, TAF10, SLC30A6, TPPP, PUS3, SMARCC2, KRTAP1-3, ZNF440, KCNF1, FGF5,
MED25, PAEP, ZNF418, DENR, BEST4, ECHS1, DVL2, SPHK2, FOXO1, HNF4A, GPC1, OR10V1, UBE2G1, BARX1, MYL3, ZBED2, PHYHIP, H2BC6, OR52E4, OLFML2A, HAP1, ATP5F1C, GMDS, CCL21, MAP3K14,
KNL1, TCP11, CRB3, OR1C1, GET3, PI4K2A, C7, CACNA1G, FCGR2B, REG4, FEZF1, GPAM, IL10RA, APOM, PYCR3, GPR142, CD19, OR10H2, TNFRSF14, NHLRC1, EOMES, KRT31, FLYWCH1, CAPN1, KRT1,
KIF17, ODC1, CD1D, SAMD4B, GEMIN7, WFDC1, DNMBP, UTF1, TUBGCP5, DLK2, NCOR1, MED9, EIF1AY, DNTTIP1, VSIG4, GEMIN6, H1-3, TOMM22, TOLLIP, GNB1L, CYP26C1, HAS1, PTPMT1, MTNR1A, B3GALNT2,
PIH1D2, ZNF432, CTNS, ARHGAP23, DENND3, COL2A1, PRDM13, KRT5, ST8SIA4, MFAP5, GULP1, CNTN2, THEM5, LHX5, CD96, BCL9L, PNPLA1, KCNA1, EYA4, ZNF488, TGM6, VPS33A, NDEL1, KLHL34, ADGRF3,
CCL24, FFAR3, SLC25A15, MAGEB2, TK1, ACR, ZNF559, RBP4, CD244, ZPLD1, OXER1, VSIG1, PTH2R, RFFL, XIRP1, NXF1, PRM1, MED16, SLC36A3, ANGPTL7, GAD2, CLCA1, OSBPL3, AP3M1, SUV39H2,
OR2G6, RNASE7, NLE1, FBXL13, FTL, VPS37B, EIF3A, ARSF, MMS19, ELAVL3, CA6, GUCY2D, ALDH1L1, GPS1, CA4, PPP1R8, NEK7, GDA, NKG7, TMEM26, PLK3, OR4F4, GRIK1, PDPN, EXOSC4,
CHST11, SLC47A1, VNN2, RTP2, CHERP, RXFP4, PSD, KCNJ4, TBX10, NEU3, PGAM1, CH25H, TMC8, GHSR, SLC22A20P, UNC5CL, PROK1, AGPAT5, CTAG2, FARS2, TULP2, ANKRD42, WDR4, COMP, APOC3,
INTS1, ZBTB48, ZNF219, DGCR8, MED10, CCDC140, SERPING1, CHAD, OR4F15, TMEM117, FOSB, PFKP, SLC11A1, UBE2J2, FOXL2, NCBP2, IER5, NFS1, LHFPL5, CBLN4, CD83, KRT6A, ULBP3, SSTR3, DPH1,
NR5A1, F13A1, PAX6, HCRTR2, SUMO4, ELL, CPA3, PDCL3, TAF5L, MCHR2, FAM3B, THADA, KRTAP10-11, TSNAXIP1, MT1A, SPINK5, CALCRL, ANTXR2, PIGR, SIRT6, CAMK2A, ST3GAL6, RASSF8, MTNR1B, PROZ

Gene list: HCC1806
disease: primary acantholytic squamous cell carcinoma (Cell Line Ontology, CLO_0003644)
